Organism: Homo sapiens
Source: Harmonizome dataset HMDB Metabolites of Enzymes
Set type: metabolite
Association: protein-metabolite associations by manual literature curation
Measurement: association by literature curation

Genes (34):
- APOA1 (apolipoprotein A1)
- APOA4 (apolipoprotein A4)
- APOA5 (apolipoprotein A5)
- APOB (apolipoprotein B)
- APOC3 (apolipoprotein C3)
- APOE (apolipoprotein E)
- CD36 (CD36 molecule (CD36 blood group))
- CEL (carboxyl ester lipase)
- CES1 (carboxylesterase 1)
- CETP (cholesteryl ester transfer protein)
- CPT1A (carnitine palmitoyltransferase 1A)
- CPT1B (carnitine palmitoyltransferase 1B)
- CPT2 (carnitine palmitoyltransferase 2)
- DGAT1 (diacylglycerol O-acyltransferase 1)
- DGAT2 (diacylglycerol O-acyltransferase 2)
- LIPA (lipase A, lysosomal acid type)
- LIPC (lipase C, hepatic type)
- LIPE (lipase E, hormone sensitive type)
- LIPF (lipase F, gastric type)
- LIPG (lipase G, endothelial type)
- LPL (lipoprotein lipase)
- MGLL (monoglyceride lipase)
- MOGAT1 (monoacylglycerol O-acyltransferase 1)
- MOGAT2 (monoacylglycerol O-acyltransferase 2)
- MOGAT3 (monoacylglycerol O-acyltransferase 3)
- MTTP (microsomal triglyceride transfer protein)
- P4HB (prolyl 4-hydroxylase subunit beta)
- PLB1 (phospholipase B1)
- PNLIP (pancreatic lipase)
- PNLIPRP1 (pancreatic lipase related protein 1)
- PNLIPRP2 (pancreatic lipase related protein 2 (gene/pseudogene))
- PNPLA3 (patatin like domain 3, 1-acylglycerol-3-phosphate O-acyltransferase)
- PNPLA4 (patatin like domain 4, phospholipase and triacylglycerol lipase)
- SLC27A1 (solute carrier family 27 member 1)

Set: TG(18:1(11Z)/20:3n6/20:2n6)
Link: http://www.hmdb.ca/metabolites/HMDB49458
